hair
Homo sapiens, Harmonizome dataset GeneRIF Biological Term Annotations

1: A slender threadlike outgrowth of the epidermis of an animal; especially: one of the usually pigmented filaments that form the characteristic coat of a mammal. 2: The hairy covering of an animal or a body part; especially: the coating of hairs on a human head. (BRENDA Tissue and Enzyme Source Ontology, BTO_0001501)

Set type: biological term
Association: gene-biological term associations from literature-supported statements describing functions of genes
Measurement: association by literature curation

Genes (266):
MITF, KCNMA1, ADIPOQ, CDSN, KRT74, FGF7, GJB6, CTBP1, NES, SMO, MME, TMC1, PRL, MPZL3, IL6ST, RET, VDR, ERCC2, OTOF, TRPV1, PTGES2, KRTAP1-1, SMAD2, KRT80, AKR1C1,
NTRK1, GSTP1, FGF5, CIB2, GSK3A, CDK2, TGFB2, CGA, KRTAP5-1, BPI, IGFBP5, DSC1, AS3MT, FLCN, GDNF, CDKN2A, OCA2, SPINK5, WHRN, PLAUR, SRD5A1, PTGER2, CLRN1, GJA1, CBR1,
CRYGD, PRPH, MC4R, HOXC13, PTGER4, KRT73, KRT19, PTGES, CSPG4, MYO6, ESR1, RUNX1, KRT85, MIR18B, PDGFB, HPGD, NAT2, IL6, KRT79, TPCN2, SLC17A8, MMP2, LIF, ABCA5, EGFR,
AR, TSKU, IVL, FGF9, BDNF, CDH3, CYP2C9, PKD1, ANG, TYR, IHH, TCHHL1, KRT15, PROM1, CYP2E1, XIAP, TGM5, CXCL10, TTR, FGF13, CTBP2, DSG2, LAMB1, SOD1, GSTM1,
TBX3, BMP4, CD200, HR, CTNNB1, KRT75, HPSE, GIPC3, KRTAP8-1, ABCB5, CNR1, RHOB, VEGFA, WNT10A, UCN, TBXA2R, CALCA, ST14, KIT, GLI1, BCL2, FGFR2, S100A4, KRT71, MSRA,
KRT1, P2RX2, RIMS2, SLC24A4, TSC2, AKR1C3, CCN2, PGF, KCNJ2, KRT35, MC1R, TOMM20, ESR2, KRT31, ITGB1, S100A3, NRTN, TGM3, CCND1, LAMA5, KITLG, TP63, PGR, NGF, ADAR,
PAX2, EPO, VCAN, EDAR, LPAR6, STS, TRPS1, KCNQ4, LGR5, PTGDR, EPS8, ULBP3, PER1, IGF1, SHOC2, GHRL, RUNX3, HRAS, KRTAP24-1, NAT1, PTGIR, HLA-A, GSTM3, CD40, WNT3A,
AHR, USH1C, GLI3, MIR19A, HLA-B, SLC26A5, TCHH, GNL3, EXOC2, HPS4, KRT40, MYO7A, PTGER3, DSG4, MYO1B, PTGES3, TCF3, HGF, GAS1, EDA2R, ATOH1, NRG1, NEFL, ATP8B1, LIPH,
NR3C2, TRH, F2R, SRD5A2, POMC, TYRP1, KLRK1, PLCD3, STAR, DSP, SHH, RIPOR2, KRT39, KDR, GJB2, USH2A, CDH23, DLX3, MCOLN3, GFRA1, CNR2, RELA, MIR96, TGFB1, TGFB1I1,
IRF4, TGM1, CACNA1D, FOXE1, LAMC1, GPX3, POU4F3, SLC45A2, CTSV, TUBB3, SOS1, CTNS, HERC2, PITX2, FOXN1, BMAL1, CTSL, ASIP, NRG3, CYP19A1, DKK3, MAPRE1, RMRP, MAPK1, SYNE4,
PTCH1, OSM, DEFA5, MSRB2, CRH, LRP2, MIR29A, KRTAP10-1, DKK1, CTF1, APCDD1, TECTA, KRT86, TGFBR2, ICAM1, TP53
